glycoprotein transport
Gallus gallus, Gene Ontology annotations

The directed movement of a glycoprotein, a protein that contains covalently bound glycose (i.e. monosaccharide) residues, into, out of or within a cell, or between cells, by means of some agent such as a transporter or pore.

Identifier: GO:0034436
Parent terms: is a protein transport; is a carbohydrate derivative transport
Aspect: biological process
Evidence codes: IEA electronic annotation

Genes annotated directly (1):
- ABCG1 (ATP binding cassette subfamily G member 1): involved in, IEA
